GO term: meiotic chromosome separation
Species: Saccharomyces cerevisiae S288C
Database: Gene Ontology annotations
Description: The process in which chromosomes are physically detached from each other during meiosis.
Identifier: GO:0051307
Synonyms: chromosome separation during meiosis; meiotic chromosome resolution
Parent terms: is a chromosome separation; is a meiotic cell cycle process; part of meiotic chromosome segregation
Child terms with annotated genes: meiotic sister chromatid separation (1)
Aspect: biological process
Evidence codes: IBA biological aspect of ancestor; IMP mutant phenotype; NAS non-traceable author statement

Genes annotated directly (4):
- ESP1 (separase): involved in, NAS PMID:38413836; IBA
- PDS1 (securin): involved in, NAS PMID:38413836
- YCG1 (condensin subunit YCG1): involved in, IMP PMID:14662740
- YCS4 (condensin subunit YCS4): involved in, IMP PMID:14662740

Complexes and other annotated entities (1):
- Separin-securin complex: involved in, NAS PMID:38413836

Further genes annotated to more specific terms (1):
SGO1
